Organism: Homo sapiens
Source: Enrichr library Rare Diseases GeneRIF ARCHS4 Predictions
Set type: genes associated with a disease
Resource: https://www.ncbi.nlm.nih.gov/gene/about-generif

Genes (200):
ACADS, ACADVL, ACAT1, ACO2, ACSM5, ACSS2, ACTN2, ACY1, ADI1, ADRM1, ADSS1, AFG3L2, AGPAT2, AHCY, ALDH1L1, ALDH4A1, ALDOA, ALPK3, AMPD1, ANKRD2, ANKRD23, APEH, APOC1, ASB10, ASB2,
ASL, ATP2A1, ATP5F1B, ATPAF1, AURKAIP1, BSG, C10orf71, C1QBP, CACNA1S, CASQ1, CCT7, CHCHD10, CKM, CKMT2, CLIC5, CLUH, CMBL, CMYA5, COQ8A, COQ9, CORO6, COX6A2, CPTP, CRAT, CS,
CSRP3, CYC1, DCAF6, DCXR, DDT, DHRS7C, DUSP13B, ECH1, ECHS1, ENO3, EPHX1, ESRRA, ETFA, FABP3, FASTK, FBP2, FBXO40, FH, FHL1, FHL3, FITM1, FXYD1, FYCO1, GAMT, GOT1,
GOT2, GPD1, GPD1L, GPS1, GPT, GPX4, GYS1, HADHB, HHATL, HIBADH, HJV, HPR, HRC, HSDL2, HSPB7, HSPB8, IDH2, IFRD2, ISOC2, KEAP1, KIF1C, KLHL38, LDB3, LDHD, LMOD2,
LONP1, LRRC14B, LRRC20, LRRC39, MACROD1, MAOB, MB, MCRIP2, MDH2, MFN2, MRPL12, MRPL24, MRPL37, MRPL41, MRPS34, MTARC2, MYADML2, MYBPC2, MYH7, MYL3, MYLK2, MYOM1, MYOM2, MYOM3, MYOT,
MYOZ1, MYPN, NDUFV1, NRAP, NT5C1A, OBSCN, OGDH, PACSIN3, PC, PCK2, PCYT2, PEBP4, PERM1, PFKFB1, PFKM, PGAM2, PGM1, PHB1, PHKA1, PHYH, PLPP7, POLDIP2, POLR2E, POR, PPP1R3A,
PROB1, PTGES2, PTP4A3, PYGM, RAD23A, RCC1L, RETSAT, RPL3L, SDHA, SDHB, SGCG, SH3BGR, SHISA4, SHMT1, SLC25A1, SLC25A10, SLC25A11, SLC25A3, SLC25A4, SLC33A2, SLN, SMCO1, SMYD1, SNTA1, SPR,
SRL, STBD1, STUB1, STYXL2, SUCLG2, SYNPO, TCAP, TCEA3, TMEM38A, TMEM52, TMOD4, TNNC1, TNNT1, TRAP1, TRDN, TRIM54, TST, TUFM, TXLNB, UQCRC1, UQCRC2, UQCRFS1, USP13, VDAC1, XIRP2

Set: Mitochondrial genetic disorders
